EPAS1
Homo sapiens, Enrichr library Transcription Factor PPIs

Set type: proteins that physically interact with the named protein or belong to its complex

Genes (106):
- AKAP8L (A-kinase anchoring protein 8 like)
- APC (APC regulator of Wnt signaling pathway)
- APEX1 (apurinic/apyrimidinic endodeoxyribonuclease 1)
- ARID1B (AT-rich interaction domain 1B)
- ARNT (aryl hydrocarbon receptor nuclear translocator)
- ARNT2 (aryl hydrocarbon receptor nuclear translocator 2)
- BAG2 (BAG cochaperone 2)
- BAX (BCL2 associated X, apoptosis regulator)
- BBS1 (Bardet-Biedl syndrome 1)
- BBS2 (Bardet-Biedl syndrome 2)
- BBS4 (Bardet-Biedl syndrome 4)
- BCL7C (BAF chromatin remodeling complex subunit BCL7C)
- BMAL1 (basic helix-loop-helix ARNT like 1)
- BMAL2 (basic helix-loop-helix ARNT like 2)
- CNOT1 (CCR4-NOT transcription complex subunit 1)
- CNOT10 (CCR4-NOT transcription complex subunit 10)
- CNOT7 (CCR4-NOT transcription complex subunit 7)
- CREBBP (CREB binding lysine acetyltransferase)
- CTNNB1 (catenin beta 1)
- DCAF7 (DDB1 and CUL4 associated factor 7)
- DNAJA2 (DnaJ heat shock protein family (Hsp40) member A2)
- DPF2 (double PHD fingers 2)
- DPY30 (dpy-30 histone methyltransferase complex regulatory subunit)
- EGLN1 (egl-9 family hypoxia inducible factor 1)
- EGLN2 (egl-9 family hypoxia inducible factor 2)
- EGLN3 (egl-9 family hypoxia inducible factor 3)
- EIF3E (eukaryotic translation initiation factor 3 subunit E)
- ELAVL1 (ELAV like RNA binding protein 1)
- ELOB (elongin B)
- ELP1 (elongator acetyltransferase complex subunit 1)
- EMD (emerin)
- EP300 (EP300 lysine acetyltransferase)
- ETS1 (ETS proto-oncogene 1, transcription factor)
- EWSR1 (EWS RNA binding protein 1)
- F12 (coagulation factor XII)
- GTF3C3 (general transcription factor IIIC subunit 3)
- HIF1A (hypoxia inducible factor 1 subunit alpha)
- HSP90AA1 (heat shock protein 90 alpha family class A member 1)
- HSPA4 (heat shock protein family A (Hsp70) member 4)
- KDM1A (lysine demethylase 1A)
- KLHL20 (kelch like family member 20)
- MAX (MYC associated transcriptional regulator X)
- MCM3 (minichromosome maintenance complex component 3)
- MCM7 (minichromosome maintenance complex component 7)
- MED1 (mediator complex subunit 1)
- MED10 (mediator complex subunit 10)
- MED11 (mediator complex subunit 11)
- MED12 (mediator complex subunit 12)
- MED14 (mediator complex subunit 14)
- MED15 (mediator complex subunit 15)
- MED16 (mediator complex subunit 16)
- MED17 (mediator complex subunit 17)
- MED18 (mediator complex subunit 18)
- MED20 (mediator complex subunit 20)
- MED22 (mediator complex subunit 22)
- MED23 (mediator complex subunit 23)
- MED24 (mediator complex subunit 24)
- MED25 (mediator complex subunit 25)
- MED26 (mediator complex subunit 26)
- MED27 (mediator complex subunit 27)
- MED29 (mediator complex subunit 29)
- MED4 (mediator complex subunit 4)
- MED7 (mediator complex subunit 7)
- MED8 (mediator complex subunit 8)
- MEF2C (myocyte enhancer factor 2C)
- MITF (melanocyte inducing transcription factor)
- NCAPD3 (non-SMC condensin II complex subunit D3)
- NEDD8 (NEDD8 ubiquitin like modifier)
- PDGFB (platelet derived growth factor subunit B)
- PDK1 (pyruvate dehydrogenase kinase 1)
- PHB1 (prohibitin 1)
- PHB2 (prohibitin 2)
- PIAS2 (protein inhibitor of activated STAT 2)
- PKM (pyruvate kinase M1/2)
- PRKD1 (protein kinase D1)
- PSMB1 (proteasome 20S subunit beta 1)
- PSMC3 (proteasome 26S subunit, ATPase 3)
- PSMD1 (proteasome 26S subunit, non-ATPase 1)
- RUVBL1 (RuvB like AAA ATPase 1)
- SIN3A (SIN3 transcription regulator family member A)
- SLC2A1 (solute carrier family 2 member 1)
- SMAD3 (SMAD family member 3)
- SMARCA2 (SWI/SNF related BAF chromatin remodeling complex subunit ATPase 2)
- SMARCA4 (SWI/SNF related BAF chromatin remodeling complex subunit ATPase 4)
- SMARCB1 (SWI/SNF related BAF chromatin remodeling complex subunit B1)
- SMARCC1 (SWI/SNF related BAF chromatin remodeling complex subunit C1)
- SMARCC2 (SWI/SNF related BAF chromatin remodeling complex subunit C2)
- SOX10 (SRY-box transcription factor 10)
- SP1 (Sp1 transcription factor)
- SPP1 (secreted phosphoprotein 1)
- SSBP3 (single stranded DNA binding protein 3)
- STAT5A (signal transducer and activator of transcription 5A)
- STUB1 (STIP1 homology and U-box containing protein 1)
- SUMO1 (small ubiquitin like modifier 1)
- SUMO2 (small ubiquitin like modifier 2)
- TERF2IP (TERF2 interacting protein)
- TFAP2A (transcription factor AP-2 alpha)
- TGFA (transforming growth factor alpha)
- TGFB1 (transforming growth factor beta 1)
- TRIM33 (tripartite motif containing 33)
- UBC (ubiquitin C)
- VEGFD (vascular endothelial growth factor D)
- VHL (von Hippel-Lindau tumor suppressor)
- WRNIP1 (WRN helicase interacting protein 1)
- XPO1 (exportin 1)
- YTHDF2 (YTH N6-methyladenosine RNA binding protein F2)
